Gene-disease associations from all sources, text mining included, DisGeNET
Organism: Homo sapiens

CHOREA, CHILDHOOD-ONSET, WITH PSYCHOMOTOR RETARDATION: GPR88
CHOREOATHETOSIS/SPASTICITY, EPISODIC: SLC2A1
CHOROIDAL DYSTROPHY, CENTRAL AREOLAR 2: PRPH2, CDH3
CHROMATE RESISTANCE (disorder): CYP3A4, TGFBR1, TDP1, RAD18
CHROMOSOME 10p12-p11 DELETION SYNDROME: WAC
CHROMOSOME 15q14 DELETION SYNDROME: MEIS2
CHROMOSOME 16p11.2 DELETION SYNDROME, 220-KB: SH2B1
CHROMOSOME 16p11.2 DELETION SYNDROME, 593-KB: SH2B1
CHROMOSOME 16p12.1 DELETION SYNDROME, 520-KB: FRA16E
CHROMOSOME 16p13.2 DELETION SYNDROME: USP7
CHROMOSOME 17q12 DELETION SYNDROME: LHX1, HNF1B
CHROMOSOME 17q23.1-q23.2 DELETION SYNDROME: TBX4
CHROMOSOME 17q23.1-q23.2 DUPLICATION SYNDROME: TBX4
CHROMOSOME 19q13.11 DELETION SYNDROME, DISTAL: ZNF599
CHROMOSOME 1p32-p31 DELETION SYNDROME: NFIA
CHROMOSOME 2p16.3 DELETION SYNDROME: NRXN1
CHROMOSOME 6q24-q25 DELETION SYNDROME: TAB2, ARID1B
CHROMOSOME 9p DELETION SYNDROME: FREM1, AMT, GLDC, HTC2, INSL4
CHROMOSOME Xq27.3-q28 DUPLICATION SYNDROME: FMR1
CHRONIC CRYPTOSPORIDIOSIS: TAC1
CILIARY DYSKINESIA, PRIMARY, 10: DNAAF2
CILIARY DYSKINESIA, PRIMARY, 11: RSPH4A
CILIARY DYSKINESIA, PRIMARY, 12: RSPH9
CILIARY DYSKINESIA, PRIMARY, 13: DNAAF1
CILIARY DYSKINESIA, PRIMARY, 14: CCDC39, CCDC40
CILIARY DYSKINESIA, PRIMARY, 15: CCDC40
CILIARY DYSKINESIA, PRIMARY, 16: DNAL1
CILIARY DYSKINESIA, PRIMARY, 17: CCDC103, FAM187A
CILIARY DYSKINESIA, PRIMARY, 18: DNAAF5
CILIARY DYSKINESIA, PRIMARY, 19: LRRC6
CILIARY DYSKINESIA, PRIMARY, 2 (disorder): DNAAF3
CILIARY DYSKINESIA, PRIMARY, 20: CCDC114
CILIARY DYSKINESIA, PRIMARY, 21: DRC1
CILIARY DYSKINESIA, PRIMARY, 22: ZMYND10
CILIARY DYSKINESIA, PRIMARY, 23: ARMC4
CILIARY DYSKINESIA, PRIMARY, 24: RSPH1
CILIARY DYSKINESIA, PRIMARY, 25: DNAAF4, DNAAF4-CCPG1
CILIARY DYSKINESIA, PRIMARY, 26: CFAP298
CILIARY DYSKINESIA, PRIMARY, 27: CCDC65
CILIARY DYSKINESIA, PRIMARY, 28: SPAG1
